# r7 part of the vestibular column

Organism: Mus musculus (genes given as human orthologs)
Source: Harmonizome dataset Allen Brain Atlas Adult Mouse Brain Tissue Gene Expression Profiles
Set type: tissue
Association: gene-tissue associations by differential expression of gene across tissues
Measurement: gene expression by in situ hybridization

High expression (149):
- LRRC52 (leucine rich repeat containing 52)
- NRL (neural retina leucine zipper)
- ASB12 (ankyrin repeat and SOCS box containing 12)
- KLB (klotho beta)
- ZKSCAN2 (zinc finger with KRAB and SCAN domains 2)
- KCNJ11 (potassium inwardly rectifying channel subfamily J member 11)
- NDUFS1 (NADH:ubiquinone oxidoreductase core subunit S1)
- MVB12B (multivesicular body subunit 12B)
- KBTBD3 (kelch repeat and BTB domain containing 3)
- PLEKHN1 (pleckstrin homology domain containing N1)
- ARHGAP29 (Rho GTPase activating protein 29)
- ATG3 (autophagy related 3)
- SLCO1B3 (solute carrier organic anion transporter family member 1B3)
- UBE2R2 (ubiquitin conjugating enzyme E2 R2)
- LAMA1 (laminin subunit alpha 1)
- TAS2R46 (taste 2 receptor member 46)
- IGSF23 (immunoglobulin superfamily member 23)
- TCIRG1 (T cell immune regulator 1, ATPase H+ transporting V0 subunit a3)
- SHC4 (SHC adaptor protein 4)
- PLEKHM2 (pleckstrin homology and RUN domain containing M2)
- MGRN1 (mahogunin ring finger 1)
- NDUFA10 (NADH:ubiquinone oxidoreductase subunit A10)
- SQSTM1 (sequestosome 1)
- LSP1 (lymphocyte specific protein 1)
- FKBP2 (FKBP prolyl isomerase 2)
- TTC33 (tetratricopeptide repeat domain 33)
- ZNF605 (zinc finger protein 605)
- MAP2K7 (mitogen-activated protein kinase kinase 7)
- IPO8 (importin 8)
- ING1 (inhibitor of growth family member 1)
- SDR16C5 (short chain dehydrogenase/reductase family 16C member 5)
- ACOT4 (acyl-CoA thioesterase 4)
- ADAM32 (ADAM metallopeptidase domain 32)
- BABAM1 (BRISC and BRCA1 A complex member 1)
- LRRC3C (leucine rich repeat containing 3C)
- PAX8 (paired box 8)
- PRDX5 (peroxiredoxin 5)
- CAPN7 (calpain 7)
- PTPRC (protein tyrosine phosphatase receptor type C)
- MMP2 (matrix metallopeptidase 2)
- ZBTB49 (zinc finger and BTB domain containing 49)
- MECR (mitochondrial trans-2-enoyl-CoA reductase)
- UQCC6 (ubiquinol-cytochrome c reductase complex assembly factor 6)
- IDO1 (indoleamine 2,3-dioxygenase 1)
- MKKS (MKKS centrosomal shuttling protein)
- CCDC174 (coiled-coil domain containing 174)
- KLHDC2 (kelch domain containing 2)
- CBLIF (cobalamin binding intrinsic factor)
- ITPKB (inositol-trisphosphate 3-kinase B)
- ACRBP (acrosin binding protein)
- RXFP4 (relaxin family peptide/INSL5 receptor 4)
- SMC1A (structural maintenance of chromosomes 1A)
- LAMB1 (laminin subunit beta 1)
- TTC9 (tetratricopeptide repeat domain 9)
- KCNJ13 (potassium inwardly rectifying channel subfamily J member 13)
- C1QBP (complement C1q binding protein)
- INSR (insulin receptor)
- OGDH (oxoglutarate dehydrogenase)
- JAK3 (Janus kinase 3)
- ARL4C (ARF like GTPase 4C)
- FAM161A (FAM161 centrosomal protein A)
- CCDC42 (coiled-coil domain containing 42)
- SLC22A17 (solute carrier family 22 member 17)
- ARHGEF10L (Rho guanine nucleotide exchange factor 10 like)
- WDR35 (WD repeat domain 35)
- DUSP28 (dual specificity phosphatase 28)
- EIF2A (eukaryotic translation initiation factor 2A)
- MRPS6 (mitochondrial ribosomal protein S6)
- TRIM60 (tripartite motif containing 60)
- PROX2 (prospero homeobox 2)
- FUCA1 (alpha-L-fucosidase 1)
- MRPL34 (mitochondrial ribosomal protein L34)
- TC2N (tandem C2 domains, nuclear)
- CST3 (cystatin C)
- ACAD9 (acyl-CoA dehydrogenase family member 9)
- PIGX (phosphatidylinositol glycan anchor biosynthesis class X)
- INMT (indolethylamine N-methyltransferase)
- TMEM252 (transmembrane protein 252)
- PPHLN1 (periphilin 1)
- DMXL1 (Dmx like 1)
- ACBD3 (acyl-CoA binding domain containing 3)
- TYMS (thymidylate synthetase)
- CORO6 (coronin 6)
- ZNF326 (zinc finger protein 326)
- NICN1 (nicolin 1, tubulin polyglutamylase complex subunit)
- VDAC1 (voltage dependent anion channel 1)
- RABGAP1 (RAB GTPase activating protein 1)
- MISO1 (mitochondrial inner membrane subdomain organizer 1)
- FOLR1 (folate receptor alpha)
- AP1M1 (adaptor related protein complex 1 subunit mu 1)
- TRIM72 (tripartite motif containing 72)
- KIF2B (kinesin family member 2B)
- KLF1 (KLF transcription factor 1)
- LLGL1 (LLGL scribble cell polarity complex component 1)
- TMEM169 (transmembrane protein 169)
- MRPL10 (mitochondrial ribosomal protein L10)
- STRA6 (signaling receptor and transporter of retinol STRA6)
- TSC1 (TSC complex subunit 1)
- PAX7 (paired box 7)
- NELFB (negative elongation factor complex member B)
- OLR1 (oxidized low density lipoprotein receptor 1)
- CHCHD7 (coiled-coil-helix-coiled-coil-helix domain containing 7)
- HMOX1 (heme oxygenase 1)
- SLC25A39 (solute carrier family 25 member 39)
- SIPA1L2 (signal induced proliferation associated 1 like 2)
- MIER3 (MIER family member 3)
- PGP (phosphoglycolate phosphatase)
- SNX14 (sorting nexin 14)
- PKN3 (protein kinase N3)
- HMX1 (H6 family homeobox 1)
- ATG14 (autophagy related 14)
- ZNF518A (zinc finger protein 518A)
- ATP13A2 (ATPase cation transporting 13A2)
- SUPT16H (SPT16 homolog, facilitates chromatin remodeling subunit)
- HOXA2 (homeobox A2)
- ITPR2 (inositol 1,4,5-trisphosphate receptor type 2)
- PTRHD1 (peptidyl-tRNA hydrolase domain containing 1)
- ABCA13 (ATP binding cassette subfamily A member 13)
- CFAP36 (cilia and flagella associated protein 36)
- DNAJB14 (DnaJ heat shock protein family (Hsp40) member B14)
- GALNT12 (polypeptide N-acetylgalactosaminyltransferase 12)
- SLC25A25 (solute carrier family 25 member 25)
- DEPDC5 (DEP domain containing 5, GATOR1 subcomplex subunit)
- TYW3 (tRNA-yW synthesizing protein 3 homolog)
- ALMS1 (ALMS1 centrosome and basal body associated protein)
- DESI2 (desumoylating isopeptidase 2)
- SLC25A40 (solute carrier family 25 member 40)
- HOXB2 (homeobox B2)
- MUL1 (mitochondrial E3 ubiquitin protein ligase 1)
- KIAA2013 (KIAA2013)
- OR51E1 (olfactory receptor family 51 subfamily E member 1)
- TCAF2 (TRPM8 channel associated factor 2)
- CREB3L1 (cAMP responsive element binding protein 3 like 1)
- EXOC2 (exocyst complex component 2)
- CC2D1B (coiled-coil and C2 domain containing 1B)
- RRN3 (RNA polymerase I transcription factor RRN3)
- PSMD1 (proteasome 26S subunit, non-ATPase 1)
- OSGIN2 (oxidative stress induced growth inhibitor family member 2)
- PRKAR1A (protein kinase cAMP-dependent type I regulatory subunit alpha)
- URGCP (upregulator of cell proliferation)
- SMCO2 (single-pass membrane protein with coiled-coil domains 2)
- PKD1L3 (polycystin 1 like 3, transient receptor potential channel interacting)
- WTAP (WT1 associated protein)
- FBXO7 (F-box protein 7)
- VAMP8 (vesicle associated membrane protein 8)
- CUL4B (cullin 4B)
- R3HDML (R3H domain containing like)
- CAMTA1 (calmodulin binding transcription activator 1)
- KCNJ1 (potassium inwardly rectifying channel subfamily J member 1)

Low expression (211):
ARG1 FMO2 ENOX1 SRPK3 CRY2 PELI1 TBC1D13 OR2T8 OPLAH SPINK1 QPCT NR3C1 DHFR MTMR9 PLPPR5 BACE2 ATP11B SRPX2 LIX1 MTERF4 FERMT1 SMPD4 TGFBR1 UBE2T DCTN6
ARID1B MICAL1 MPO RGS14 SSR3 TXNDC11 EIF3M DYNC1LI1 DCAF12 DCXR KLK12 ROPN1L MAS1 DAPK2 MIS12 CD68 SLC36A2 POLR2H EXOSC7 DAB1 CINP STRC RFC3 ZFP42 HBS1L
GPR4 VIPR2 PLOD2 PDIA2 IKZF4 CDPF1 RAD54B PCDHA7 NCK2 PDILT SLTM FGF3 NRAP FBXW4 ZBTB2 SELENOK CDCA7 LRRC3B NEMP1 POGLUT2 SERPINA1 B3GALNT1 PRKCZ KRAS STAT5B
CALML5 RSBN1 MACIR CDH4 WDR5 RNPC3 KANSL1 EPHA7 ATPSCKMT SRSF11 UHRF1 OR13C8 LLGL2 MATN4 GTF2A2 CCNB2 GMEB1 CLEC1B TMBIM6 RAMP1 OR6A2 ZDHHC4 COMT MND1 EXOC6
ANAPC16 CPXM2 PUM1 CDC42EP2 AFM CBX2 SYTL4 AQP3 EMC3 MRPL30 GNAT2 MIOX PACRGL MICAL2 UBE2H YIPF5 PTGER2 PHF14 ATG13 TMEM179B CRIPTO MED29 GFPT2 KCNK10 LMBR1
PLB1 BTBD3 SLC6A3 TMC2 AVP CDC25C SETDB2 TUBG2 REG1A ASGR2 TRIB3 TRAFD1 TBC1D32 SFXN2 CBFA2T3 NSUN4 CFI UQCRQ NSF SPSB2 SH3YL1 TAGAP PIK3C2G EXOSC10 AADAC
DUSP23 ADAMTS15 ACTBL2 RNF121 TARS1 NARS2 CRTC2 AP5M1 MAGEB16 CHAC2 BSND PANK1 ATAD1 APIP LYPLAL1 MATN1 SNX11 CCDC125 FCER2 CYP17A1 LTF PRR12 TOMM6 VMA22 CCSAP
RPS21 LENEP GNG4 CYTH2 IFT38 RCC1 RAB24 ACER3 ADPGK TMEM40 FGD6 RCHY1 RTN4RL1 MYG1 ACO1 UBE2A HINT3 SETBP1 ZMAT5 ANAPC4 SERINC4 GATA5 TSPAN10 RPAP2 CNOT6L
PHTF2 PXK ALAS1 SLC25A43 HERC1 SHMT1 FAM180A PTRH2 EQTN RFC4 DGKG
